Organism: Rattus norvegicus
Source: Rat Genome Database disease ontology annotations
Evidence codes: ISO sequence orthology

Genes annotated directly (1):
- Stx3 (syntaxin 3): ISO from ClinVar; ISO from OMIM

Disease: Retinal Dystrophy and Microvillus Inclusion Disease
Characterized by early-onset severe retinal dystrophy in association with intractable congenital diarrhea requiring total parenteral nutrition (TPN). Caused by homozygous mutation in the STX3 gene on chromosome 11q12. (OMIM)
Identifier: DOID:9008564
Synonyms: RDMVID
Parent terms: is a microvillus inclusion disease; is a fundus dystrophy
